negative regulation of cardiac chamber formation
Gallus gallus, Gene Ontology annotations

Any process that stops, prevents or reduces the frequency, rate or extent of cardiac chamber formation.

Identifier: GO:1901211
Synonyms: down regulation of cardiac chamber formation; down regulation of heart chamber formation; down-regulation of cardiac chamber formation; down-regulation of heart chamber formation; downregulation of cardiac chamber formation; downregulation of heart chamber formation
Parent terms: is a negative regulation of developmental process; is a regulation of cardiac chamber formation
Regulates: negatively regulates cardiac chamber formation
Aspect: biological process
Evidence codes: IEA electronic annotation

Genes annotated directly (1):
- TBX2 (T-box transcription factor 2): involved in, IEA
